Organism: Homo sapiens
Source: Gene Ontology annotations
Aspect: cellular component
Evidence codes: IEA electronic annotation

Genes annotated directly (1):
- LAMA5 (laminin subunit alpha 5): is active in, IEA

GO term: extracellular matrix of synaptic cleft
The portion of the extracellular matrix that lies within the synaptic cleft.
Identifier: GO:0098965
Synonyms: ECM of synaptic cleft; synaptic cleft ECM
Parent terms: is a specialized extracellular matrix; part of synapse-associated extracellular matrix
